Organism: Homo sapiens
Source: Harmonizome dataset TISSUES Text-mining Tissue Protein Expression Evidence Scores
Set type: tissue
Association: protein-tissue associations from automated text-mining of biomedical literature
Measurement: association by text-mining

Genes (61):
- MPL (MPL proto-oncogene, thrombopoietin receptor)
- THPO (thrombopoietin)
- ITGA2B (integrin subunit alpha 2b)
- IL3 (interleukin 3)
- TUBB1 (tubulin beta 1 class VI)
- HLA-DPA1 (major histocompatibility complex, class II, DP alpha 1)
- PTK2B (protein tyrosine kinase 2 beta)
- RETREG1 (reticulophagy regulator 1)
- KITLG (KIT ligand)
- PTPRU (protein tyrosine phosphatase receptor type U)
- CSF2 (colony stimulating factor 2)
- RAB27B (RAB27B, member RAS oncogene family)
- FERMT3 (FERM domain containing kindlin 3)
- SERPINB9 (serpin family B member 9)
- TLN1 (talin 1)
- CDA (cytidine deaminase)
- TUBB (tubulin beta class I)
- NFYA (nuclear transcription factor Y subunit alpha)
- PF4 (platelet factor 4)
- SETD2 (SET domain containing 2, histone lysine methyltransferase)
- YWHAQ (tyrosine 3-monooxygenase/tryptophan 5-monooxygenase activation protein theta)
- MX2 (MX dynamin like GTPase 2)
- MST1 (macrophage stimulating 1)
- RAP1A (RAP1A, member of RAS oncogene family)
- GP9 (glycoprotein IX platelet)
- CBS (cystathionine beta-synthase)
- PTK2 (protein tyrosine kinase 2)
- TRPC4 (transient receptor potential cation channel subfamily C member 4)
- JAK2 (Janus kinase 2)
- PTGS1 (prostaglandin-endoperoxide synthase 1)
- CSF2RA (colony stimulating factor 2 receptor subunit alpha)
- GP1BA (glycoprotein Ib platelet subunit alpha)
- GP6 (glycoprotein VI platelet)
- PTGDS (prostaglandin D2 synthase)
- GNLY (granulysin)
- MATK (megakaryocyte-associated tyrosine kinase)
- RAB27A (RAB27A, member RAS oncogene family)
- VIPR1 (vasoactive intestinal peptide receptor 1)
- RHOB (ras homolog family member B)
- ITPR3 (inositol 1,4,5-trisphosphate receptor type 3)
- IL6 (interleukin 6)
- RASA1 (RAS p21 protein activator 1)
- USF1 (upstream transcription factor 1)
- ITPR1 (inositol 1,4,5-trisphosphate receptor type 1)
- TRPC1 (transient receptor potential cation channel subfamily C member 1)
- IL6R (interleukin 6 receptor)
- CTTN (cortactin)
- IL1A (interleukin 1 alpha)
- DCK (deoxycytidine kinase)
- TRPC3 (transient receptor potential cation channel subfamily C member 3)
- NR0B1 (nuclear receptor subfamily 0 group B member 1)
- JAK3 (Janus kinase 3)
- FAAH (fatty acid amide hydrolase)
- HBG2 (hemoglobin subunit gamma 2)
- CD34 (CD34 molecule)
- PTGIR (prostaglandin I2 receptor)
- ITGB2 (integrin subunit beta 2)
- JAK1 (Janus kinase 1)
- FGFR3 (fibroblast growth factor receptor 3)
- PLCG1 (phospholipase C gamma 1)
- EPOR (erythropoietin receptor)

Gene list: acute megakaryocytic leukemia cell line
Acute megakaryocytic leukemia is a rare subtype of acute myeloid leukemia evolving from primitive megakaryoblasts. (BRENDA Tissue and Enzyme Source Ontology, BTO_0001000)
